Organism: Homo sapiens
Source: KEA3, The Kinase Library library
Content: substrates predicted from peptide-array kinase motifs

Predicted substrates (720):
SELENOS, ARHGAP25, ENOX2, TIAM2, ARID2, PXN, RILP, RETREG1, ARL6IP4, NFATC1, RSRC2, BAIAP2L2, INCENP, SRSF11, ANO8, ATXN2, EIF3B, TMEM184A, ARHGAP45, DIDO1, KANK2, ZC3H13, CSDC2, MTMR4, RAB44,
LZTS2, ZMYND8, SIPA1, SH3D19, USP10, RBM6, RBM20, ZNF385A, RFLNA, ZFP91, PCM1, AMACR, SLC6A17, BCAR1, LRFN4, MAP3K6, ARID1A, TBC1D22A, SACK1H, FAM110A, EPN1, PALB2, MSX2, CDAN1, MTHFD1L,
CHD8, MYPN, SULT2B1, ABR, KMT2D, SMARCC2, MAP7D1, FLNC, MCRS1, R3HDM1, RPS6KA4, EXOC8, NUAK2, ADRB1, SLC25A46, PTPN23, PLEKHA6, WDR70, RPS14, LYSMD2, CDC42EP1, CRAMP1, ARHGAP42, EHBP1, AGGF1,
ZFPM1, HSPA12B, RBM10, PRR3, KCNK5, IGF2BP2, BCL9, SOCS2, MFSD6, MICAL1, USP20, ZBTB7A, SEMA4F, SFPQ, RENBP, TTN, GPSM3, GPRIN1, ATXN1, LRRC8D, USP21, KLHDC4, CDT1, CDCA5, RABEPK,
PRUNE2, BCL11B, ZNRF3, PROSER1, SIPA1L1, PPRC1, SPOP, TNRC6C, MAP1B, MYO19, CARD9, ARHGEF40, MAP3K12, COBLL1, CDCA2, SCX, GRIP2, EFS, TTYH2, MIDN, AFF2, ANKRD11, TJP2, DMAC2, SOS2,
HNRNPC, BAHD1, ZNF579, ANKRD34B, SYNE1, NSD1, SORBS2, NIBAN2, PACS1, FBXO46, PPM1D, TRIM16, GMIP, ZFP36, TNS3, KIF24, TSEN2, ZNF444, COL1A1, NFATC2, TNFRSF19, IKBKE, CASKIN2, IRF2BP1, ASAP2,
GIGYF1, TANC2, KHNYN, RPRD1B, DNMT3A, PDE8A, CC2D1A, RERE, KAZN, SNTB2, ETV3, NUP88, IFIH1, TMEM131, PKNOX1, CCNL1, TIGD5, CRTC2, NHSL3, MCOLN1, CEBPA, FOXO6, MAP3K2, ESYT3, FOXL2,
PIK3R2, PSPC1, ATXN2L, DCAF5, TSC1, NFATC2IP, STK32C, MYO18B, FOXK2, TSHZ3, TXLNB, SYNPO, UBE2O, XRN2, ZFC3H1, TCF4, KPNA1, PSMD1, TSC22D4, SCYL3, PABIR2, RGS12, POU5F1, COL14A1, AHRR,
EPS8, RTN1, RAI1, CABYR, CEP41, NOL6, HIVEP1, DCAF6, PCNX3, VIRMA, NCKAP5L, MLXIP, SMG1, NCAM2, MEF2B, PALM3, NEFH, SGIP1, MAP2, ZPR1, CUL9, FLYWCH1, CLCN2, EIF3G, PPP2R5B,
HIVEP3, SYNM, ITPKB, UBN2, HIC1, CHFR, TNS2, ARHGAP21, EPS8L3, PALMD, BRPF1, ZNF526, NUCKS1, IL4R, TSEN54, AFF1, CCNB2, NAB2, ITPRID2, AKNA, INTS13, AGBL5, KCTD2, TADA3, SACK1B,
ABL1, FAM117A, SCARF2, MICALL1, MYH14, BCL11A, ABI1, SUGP1, ERF, SELENON, CSNK1D, PER1, AKT1S1, MED13L, PITPNM1, TBX2, SMG8, INTS14, PAK6, TEAD3, SRRM1, GPALPP1, SF1, ASAP1, TMEM160,
SLBP, SAAL1, DCHS1, LDB3, NIPBL, SMTNL2, MEF2D, TANC1, SLC19A3, MTCL1, ESPNL, ECT2, MYPOP, PTPN7, MYBPC2, SPEN, IRX2, MYO15B, GAREM1, RARA, RUFY2, POLE, BRSK1, CGAS, MBD1,
TAB1, PHLDB1, ZSCAN20, MUS81, TFE3, CRYBG3, PTPN12, EXOC6, ICE1, BRSK2, MRTFB, OTUD5, CHD7, TYMP, TBC1D10B, TBKBP1, RPGRIP1L, ZC3H4, ZNF142, SHTN1, ARHGEF18, ZC3H18, KLC2, FBXO43, ZDHHC14,
AKAP12, BAIAP2L1, MED26, KLRG2, VAT1, JADE2, DCAF10, SIX4, KANK3, TASOR, CAPN3, MSL3, TCF7L2, SRRM2, JPH2, POM121, EP300, DHX38, EYA1, NACA, STRN3, SPHK2, REPS1, BCL2L11, NKTR,
YRDC, SIRT2, CECR2, KLHL17, CCDC88C, UCK1, DACH1, SCAND1, AFDN, UBAC1, TMEM151A, MARCKS, ITFG2, SCAP, CHD4, SHROOM2, USP36, DENND2B, EPB41, SKIL, STARD13, ILKAP, ARHGEF17, FKBP15, GPR155,
PRKAR1A, FGD6, NFKBIE, FGD1, JMJD1C, NCK2, PWWP2B, TOX4, SPINDOC, EPPK1, AMPH, NR2F6, FRY, ARHGAP32, SEMA6B, ELL3, KMT2C, SYTL2, SPIN1, TTC28, PHLDB3, SNAI1, FLNA, SH3KBP1, MSL1,
MTCL3, ARHGEF11, UBXN10, HIPK2, PAPOLG, KAT2B, NEK9, DLGAP4, MAP3K11, ZYX, ADD2, TFPT, RAPGEF6, GRIP1, UBL4A, ZIC5, TP63, ZMYM2, UFD1, SMARCC1, PPIL4, AKAP11, PSMA1, SOX3, BLTP1,
REST, AVEN, BCORL1, PLEC, ESYT1, BCOR, STIL, SYN1, DNMBP, PCLO, TGFB1I1, DRD4, PAGR1, PPP1R18, SIPA1L2, ZNF668, SACK1G, MLANA, TRNT1, CEP95, DENND4A, PWWP3A, TACC2, DLGAP1, RASSF6,
PPARGC1B, NOLC1, CBX6, NCAPH, SOX15, TRIP6, SLC7A10, TJAP1, GPATCH8, MAGEL2, RASGRF2, KDM5A, OGFRL1, FOXK1, HENMT1, TAOK2, MDC1, STAC2, SGK1, CBLB, TLNRD1, FOXM1, ZNF628, AKAP1, PRR36,
ZNF687, USP42, EFCAB7, CCSAP, MED12, URI1, SMAD7, MKI67, SP7, IFI16, CDC25A, MCM10, COL22A1, SACK1E, ZBTB7B, PPP1R13L, CRACDL, POLL, ASPSCR1, AMER1, CAMSAP3, SRCIN1, KIF21A, BCL2L12, AKAP13,
MIER1, SLC44A1, DLG5, TNRC6B, NR4A1, KMT2B, RAPGEF1, PTPN11, MAML2, HDAC5, PLEKHG5, HPS5, HASPIN, BAG3, MKNK1, CACNA1C, TAF6, MARF1, ZNF609, CHCHD6, CASZ1, TRAP1, MANEAL, SNRNP70, HELZ,
KMT2A, BICRA, SYNPO2L, TENT4A, DGCR8, TASOR2, SAMD1, ANKRD40, POC5, PPP1R37, NCOR2, NIBAN1, KIAA1671, ERBB4, CMYA5, CDCA3, PRAM1, PLEKHM3, ADAT3, MYT1, TESK1, SHROOM1, INSIG1, HSF1, FLYWCH2,
KALRN, NFATC4, TBC1D17, STRN4, TRIO, ELK3, MBD6, SLC30A6, PHF1, KIZ, CDC42EP2, DNMT1, MEN1, DGKQ, DUT, BIN1, CBARP, HIVEP2, LTBP4, CBX4, MON1B, SPATA2L, PRAG1, SCAF4, PLEKHG2,
NUP205, ANKRD17, SYNRG, IRS2, PRKAR1B, PAK1, ANKRD12, ZNF524, ANKS1A, MAST4, ARHGAP5, BAG4, NCOR1, DAP3, ACACA, COPB2, CCDC86, CENPE, APC, RARG, RPP25, MTSS2, NACC1, ADCY6, GPHN,
TBC1D30, AHNAK2, CYS1, CCNB1, ZNF750, ATF7, RFLNB, YTHDC2, PTPN22, AFAP1L2, CIC, NFIC, PEX19, TUSC1, LYL1, ZFHX4, MLLT10, CHD3, FOXO3, EFHC2, WIZ, RTN4, AUTS2, SOX7, DNAJC9,
PIP4P1, CHAMP1, CENPF, FAM193A, IRF2BPL, RPRD2, USP24, NOTO, ZC3HC1, ZBTB40, ESRP1, SREBF2, ATF2, MICAL3, HECTD1, MCM6, AIF1L, IRAK1, TRIM3, SCAF1, ARHGAP23, DENND1A, ZBTB21, PGM5, RAB32,
FBXO4, PRR14, CCDC9, TMEM94, EYA4, ZNF777, FAM193B, IQCE, TRIM11, ZNF316, PPFIBP1, ANKRD50, PRDM2, RBBP8NL, MAP7D3, TJP1, RGL3, TNRC6A, PLAAT3, MAP3K10, TNK2, ADGRL2, CROCC, GAS2L1, POLR1G,
IPMK, CDK13, C2CD5, CDC42BPG, EAF1, TOP1, TTC9, TRIM72, KANSL3, NBEAL2, SRCAP, SASH1, HMX2, SF3B2, ZNF592, RAB11FIP5, KIAA1217, BICD2, PGBD5, SUGP2, TBC1D2, PTPN14, MNT, TET2, CNOT12,
VPS13D, SEMA4C, PRRC2A, KIAA0232, ARID5A, TNRC18, PYHIN1, BUD13, TMIGD2, C2CD3, RSAD1, LRBA, SCRIB, ADGRA2, HUWE1, AHCTF1, SLC35E1, BCL2, TMEM209, PODXL2

Kinase: KIS (U2AF homology motif kinase 1)
